cytoplasmic exosome (RNase complex)
Bos taurus, Gene Ontology annotations

A ribonuclease complex that has 3-prime to 5-prime processive hydrolytic exoribonuclease activity producing 5-prime-phosphomonoesters. Participates in a multitude of cellular RNA processing and degradation events preventing nuclear export and/or translation of aberrant RNAs. Restricted to processing linear and circular single-stranded RNAs (ssRNA) only. RNAs with complex secondary structures may have to be unwound or pre-processed by co-factors prior to entering the complex, esp if the 3-prime end is structured.

Identifier: GO:0000177
Synonyms: cytoplasmic exosome (ribonuclease complex); cytoplasmic exosome multienzyme ribonuclease complex; prokaryotic exosome multienzyme ribonuclease complex
Parent terms: is a exosome (RNase complex); part of cytoplasm
Aspect: cellular component
Evidence codes: IBA biological aspect of ancestor; IEA electronic annotation; ISS sequence or structural similarity

Genes annotated directly (4):
- CARHSP1 (calcium regulated heat stable protein 1): colocalizes with, IEA
- DIS3L (DIS3 like exosome 3'-5' exoribonuclease): part of, ISS; IBA; IEA
- EXOSC3 (exosome component 3): part of, IBA; IEA
- GTPBP1 (GTP binding protein 1): part of, ISS

Genes annotated directly: part of, IBA (6):
DIS3, EXOSC2, EXOSC4, EXOSC5, EXOSC8, EXOSC9
